# GATA2 (GATA binding protein 2) (part 3 of 7)

Organism: Homo sapiens
Source: UniBind robust binding sites
Method: ChIP-seq peaks with a well-placed motif match, within 1000 bases of a transcription start site; from most of the collection's experiments

Genes with a site, most supported first, continued:
RPL10P7, SLC41A3, PRR23E, ASTE1, ACP3, ENSG00000251614, RNU6-678P, SLC35G2, PISRT1, U2SURP, U2SURP-AS1, GPR171, P2RY14, ENSG00000290079, DHX36, GMPS, MLF1-DT, AC112770.1, SERPINI1, RNU2-20P, ENSG00000241383, LINC00578, LINC02015, ACTL6A, ZCCHC10P1,
MAGEF1, LINC02052, RNU6-1105P, GPS2P2, CCDC50, ENSG00000225742, ATP13A3, TMEM44, RN7SL36P, SPON2, CTBP1-AS, NOP14, GRK4, RGS12, PPP2R2C, HS3ST1, AC104071.1, ENSG00000279386, PSME2P4, PDS5A, LIMCH1, AC110792.3, CEP135, AC096588.1, RPS23P3,
NUP54, ENSG00000286074, ENSG00000289379, RPSAP39, PLAC8, PKD2, HERC5, GPRIN3, RPL30P6, ENSG00000250655, STPG2, SLC9B2, SGMS2, RNU6-733P, CYP2U1, NDST4, PGRMC2, ENSG00000280711, ENSG00000249311, NOCT, RNU6-1214P, RAB33B, RAB33B-AS1, LINC02276, ENSG00000249245,
AC092435.1, AC097375.4, RPS14P6, MND1, DDX60L, ENSG00000289179, ENSG00000250636, SLED1, MTNR1A, ENSG00000272297, SLC6A19, LOC105374625, MIR4637, MYO10, RNA5SP179, LOC646012, LOC124900199, RN7SL58P, ENSG00000249069, ENSG00000280159, MIR5687, GAPT, PDE4D, LINC02057, LRRC70,
LINC01331, ENSG00000249372, ENSG00000205464, AC099554.1, AC123595.1, AC123595.2, ARRDC3-AS1, AC026780.1, NR2F1, FER, DCP2, SEMA6A, SEMA6A-AS2, PPIC, CSNK1G3, LINC02240, LOC105379158, MEGF10, MEGF10-DT, CTXN3, ENSG00000248799, MIR4633, TH2LCRR, RNU6-757P, ENSG00000287067,
AC106791.2, NPY6R, ENSG00000280047, ARHGAP26, SH3RF2, SH3TC2, SH3TC2-DT, MFAP3, FAM114A2, PANK3, ENSG00000289170, LINC01411, SQSTM1, BTNL8, TRIM7, AL392183.1, MYLK4, ENSG00000288860, ENSG00000285216, ENSG00000285219, LINC02530, AL008729.2, ENSG00000282024, DEK, ENSG00000280443,
H1-2, H1-3, PRSS16, H4C11, ENSG00000286819, Z98745.2, ENSG00000225173, ENSG00000224157, OR2U1P, HCG20, ENSG00000237775, MPIG6B, SNORD48, SNHG32, SKIC2, NELFE, PPT2, PPT2-EGFL8, LOC100507547, ENSG00000285085, TSBP1, PFDN6, WDR46, MIR6834, SYNGAP1,
HMGA1, BRPF3, ENSG00000246982, CMTR1, ZFAND3-DT, TFEB, USP49, CIMIP3, GUCA1ANB-GUCA1A, BICRAL, ENSG00000219222, VEGFA, RBM22P4, LOC128092246, RNU6-626P, KIAA1586, LOC124901509, RPL26P20, ENSG00000230309, SH3BGRL2, AL132875.3, DOP1A, ME1, MMS22L, ENSG00000284999,
PRDM1, ARMC2, Z97989.1, ENSG00000226440, ENSG00000281613, LINC02518, LOC100421775, AL513524.1, RPS12, SNORD101, SLC2A12, AHI1, AHI1-DT, LOC101928373, PDE7B-AS1, BCLAF1, ENSG00000232618, SAMD5, ENSG00000201628, LINC02840, TIAM2, SNORD28B, LINC02901, C6orf120, AC073957.2,
GPER1, EIF2AK1, ENSG00000233264, COXFA4, AC007029.1, ENSG00000223866, SNHG26, HYCC1, LOC100506236, AC010677.2, ENSG00000253552, LSM5, AVL9, TRGJP2, TRGC1, TRGV11, SUGCT-AS1, LOC730338, PKD1L1, LOC124900240, PHKG1, BUD23, DNAJC30, ZP3, ENSG00000281008,
HGF, GRM3, DMTF1, CHCHD4P1, ENSG00000278388, CYP3A137P, OR2AE1, MIR6840, SRRT, ENSG00000226965, IMMP2L, IFRD1, ENSG00000223646, ENSG00000226962, ST7-AS2, HYAL4, SPAM1, METTL2B, AC008154.2, CREB3L2-AS1, RNU6-1272P, TRBV6-6, OR2A25, CUL1, ZNF775,
GIMAP6, AOC1, SMARCD3, AC005486.1, ENSG00000254104, TDH, ENSG00000280453, MTUS1, PSD3, LOC105379311, SLC18A1, GFRA2, POLR3D, MIR320A, PPP3CC, EBF2, PTK2B, CLU, INTS9, HMBOX1, DUSP4, LOC124902062, HTRA4, AC108863.2, ENSG00000254067,
ZMAT4, POLB, ENSG00000290028, ENSG00000287959, ENSG00000289275, ENSG00000286878, AC013701.2, AC090186.1, TCEA1, LOC105375840, TGS1, TMEM68, LINC00968, ENSG00000287301, RNU4-50P, ENSG00000254120, DNAJC5B, RRS1, RRS1-DT, LINC01592, UBE2W, ENSG00000258677, ENSG00000288756, IL7, ENSG00000285744,
LOC124901966, LOC105375924, ZFAND1, WWP1, AC037450.1, PARAIL, DECR1, CALB1, LOC105375635, RPL34P18, GEM, TP53INP1, SDC2, ENSG00000270861, AP001330.1, SLC25A32, SYBU, LOC124902005, TAF2, AP005717.2, FER1L6-AS1, TMEM65, ENSG00000243402, TSNARE1, AC109322.1,
RANBP6, ENSG00000215237, ENSG00000291185, RNU6-319P, LINC03041, ELAVL2, NDUFB6, SMU1, UBAP2, ENSG00000288949, SIGMAR1, STOML2, NPR2, RNU6-677P, ZBTB5, RNU7-124P, PABIR1, FXN, ENSG00000285130, TJP2, FRMD3, ENSG00000233081, SPTLC1, AL583839.1, FAM120AOS,
ENSG00000289031, AL161729.2, ERCC6L2-AS1, TSTD2, NCBP1, ENSG00000271086, RAD23B, ZFP37, RABEPK, AL356309.2, KYAT1, PHYHD1, RNU6ATAC, MT-TF, MT-RNR1, PIR, CASK, RNU6-29P, ACAA2P1, SHROOM4, PFKFB1, ENSG00000228328, XIST, ENSG00000226515, PABPC5,
PABPC5-AS1, ENSG00000252296, BTK, SLC25A53, NUP62CL, LHFPL1, WDR44, ENSG00000237331, RNU6-122P, ENSG00000176289, AC244197.2, FAM50A, LOC105377225, MTCO2P12, MORN1, RER1, MIR4251, TP73, LINC01345, ENSG00000233304, HES2, MIR4252, PARK7, RNU6-37P, ENSG00000253086,
RNU5E-1, AL021155.5, TMEM51-AS1, TMEM51, AL137802.1, LOC107985101, LOC105376805, ENSG00000158747, MICOS10, MICOS10-DT, ENSG00000270136, RAP1GAP, ENSG00000285752, PNRC2, ENSG00000288982, SYF2, AL031432.4, RHD, ENSG00000259984, RPS6KA1, MAP3K6, IFI6, RPA2, AL136115.1, ENSG00000270850,
ENSG00000254553, ZBTB8B, AK2, AL122010.1, INPP5B, RNA5SP44, ZMPSTE24, ENSG00000259943, ZNF684, ENSG00000287587, ST3GAL3, ENSG00000236200, DPH2, OOSP1P1, TOE1, MUTYH, AKR1A1, ENSG00000232467, LINC01398, MOB3C, OSBPL9, PDCL3P6, AL606760.2, PARS2, ENSG00000229332,
NFIA, NFIA-AS1, ENSG00000270549, LINC01739, ITGB3BP, EFCAB7, ENSG00000116652, IL23R, DEPDC1-AS1, LINC02791, LINC03102, TYW3, ENSG00000181227, RABGGTB, USP33, DNAJB4, AC103591.3, ENSG00000213561, RPF1, LINC01555, ENSG00000284637, GBP5, ZNF644, DR1, LOC100421273,
GCLM, LOC105379825, LINC01787, TRMT13, SASS6, AL589990.1, AL355306.2, AL356488.2, SCARNA2, GNAT2, AHCYL1, AL160006.1, LAMTOR5, CD53, ENSG00000227179, WDR77, C1orf162, LRIG2, LRIG2-DT, DCLRE1B, AP4B1, NRAS, VANGL1, ATP1A1-AS1, AL136376.1,
ENSG00000228453, RNVU1-23, AC239800.2, ENSG00000283342, CCT8P1, RNVU1-3, RNVU1-27, TARS2, MCL1, LOC107985203, ANXA9, ENSG00000289288, FLG2, PRR9, RPS27, ATP8B2, PKLR, KHDC4, PMF1, PMF1-BGLAP, LOC105371458, RPS10P8, CFAP45, MIR4259, RNU4-42P,
SLAMF7, USP21, MPZ, CFAP126, ENSG00000288670, FCRLA, ENSG00000285636, RGS5, TADA1, ENSG00000250762, KIFAP3, GORAB-AS1, MROH9, FMO1, FMO4, AL022310.1, TNFSF4, KLHL20, SERPINC1, LOC124904756, CEP350, AL353708.1, ENSG00000230124, TSEN15, AL078645.1,
AL096803.4, ENSG00000228238, PLA2G4A, RGS1, CFH, ENSG00000289697, AC104461.1, LOC124900414, TNNT2, ENSG00000227417, RNU2-19P, ENSG00000285417, AC244035.2, ENSG00000236911, ENSG00000225712, ENSG00000231648, TRAF3IP3, AL360093.1, SLC30A10, MTARC1, HLX-AS1, ENSG00000228437, LOC105372984, FBXO28, LOC124900425,
DEGS1, RNU6-1008P, CNIH4, AC099066.1, H3-3A, ENSG00000272562, ENSG00000223282, ENSG00000237193, IBA57-DT, LINC02815, AL162595.2, ABCB10, TAF5L, LINC01682, GALNT2, COG2, NTPCR, ARID4B, GGPS1, LYST, ENSG00000235371, ENSG00000272865, RNU1-132P, AC104335.1, ENSG00000196242,
SH3BP5L, MIR3124, AL392083.1, KLF6, ENSG00000288755, LOC105376381, LOC105376412, RN7SL198P, ENSG00000252438, AL731559.1, ENSG00000229751, MIR1265, LOC105376429, MINDY3, PRPF38AP2, AL513128.3, ENSG00000223928, RN7SKP220, LINC00836, RAB18, ZEB1-AS1, HMGB1P7, NRP1, RNU6-1167P, ZNF33B,
LOC105378268, ZNF239, LINC02658, ZFAND4, MSMB, DKK1, PRKG1-AS1, LOC105378305, ENSG00000227121, ENSG00000289834, ARID5B, RTKN2, ENSG00000234102, DDX50, KIFBP, SUPV3L1, PLA2G12B, ECD, FAM149B1, ANXA7, RNU6-883P, AC010163.1, ZMIZ1, ZCCHC24, TSPAN14,
GHITM, AL157893.2, ENSG00000228055, ENSG00000275015, IFIT3, TNKS2, ENSG00000276490, RPL7AP52, ACSM6, SORBS1, RRP12, PGAM1, PYROXD2, GOT1, GOT1-DT, DNMBP, PAX2, AL133387.1, NOLC1, AL121929.1, SMC3, TCF7L2, PLEKHS1, LOC124900297, TDRD1,
PNLIPRP1, WDR11, WDR11-DT, AC063960.1, MIR3941, ENSG00000214807, STK32C, CYP2E1, ENSG00000255141, OR51F4P, OR51A6P, OR52B5P, LOC644169, TPP1, AC091564.6, ENSG00000291143, AP006259.1, ZNF143, ZNF143-AS1, AC124276.1, CYP2R1, ENSG00000254906, ENSG00000254594, ANO3, MIR8087,
ENSG00000271332, FSHB, DEPDC7, ENSG00000255207, ENSG00000255169, ENSG00000246250, ALKBH3, ALKBH3-AS1, AC087521.3, EXT2, PEX16, MIR3160-1, MIR3160-2, FOLH1, APLNR, AP000781.1, CTNND1, ENSG00000290827, ENSG00000255331, MS4A12, MS4A8, B3GAT3, GANAB, INTS5, ZBTB3,
SLC22A10, LGALS12, PLAAT4, ENSG00000270269, ENSG00000271100, TRMT112, LOC102723878, ENSG00000289058, TIGD3, ENSG00000277599, FAM89B, OVOL1-AS1, EIF1AD, BRMS1, MRPL11, RHOD, ENSG00000179038, ALDH3B2, ALDH3B1, FGF3, AP003498.1, IL18BP, ANAPC15, RNU6-672P, P2RY6,
PAAF1, RSF1, ALG8, KCTD21-AS1, ENSG00000288853, ENSG00000255014, ENSG00000254699, ENSG00000279056, ENSG00000278980, SNRPGP16, LOC100421658, ENSG00000255469, SLN, CUL5, AP003307.1, C11orf65, RN7SKP273, NXPE1, TMEM25, ENSG00000289124, LOC124900316, ENSG00000254735, OR10G7, OR8G5, OR8B8,
HEPN1, ACRV1, PATE2, AP001893.3, ENSG00000255155, LINC02730, ACAD8, THYN1, WNK1, LINC00940, DCP1B, AC005342.1, ITFG2, ITFG2-AS1, ENSG00000258325, CCND2, ENSG00000285901, ENSG00000256748, ENSG00000272921, PLEKHG6, TNFRSF1A, AC125494.2, GNB3, USP5, ENO2,
C12orf57, RNU7-1, U47924.2, CLEC4A, CD69, AC091814.1, CLEC2A, GABARAPL1, KLRK1, BCL2L14, GPRC5D-AS1, LOC105369668, ENSG00000255749, AC073651.1, MGST1, PIK3C2G, PLEKHA5, PYROXD1, ENSG00000256615, FAM133GP, AC022367.1, LMNTD1, RASSF8, RASSF8-AS1, ITPR2,
DENND5B, DENND5B-AS1, ENSG00000257225, PLEKHA8P1, ANO6, SLC38A2, LOC124900322, KCNH3, ENSG00000258284, PARK7P1, AQP2, RNU6-1273P, OR7E47P, ENSG00000257830, SPRYD3, SOAT2, ESPL1, PCBP2, AC076968.1, SMARCC2, AC073896.4, ATP5F1B, RDH16, NEMP1, LRIG3,
PPM1H, RNU6ATAC42P, IL22, YEATS4, ENSG00000279551, FAABTP, LINC02882, ENSG00000257364, ATXN7L3B, GLIPR1, ENSG00000257497, ENSG00000289040, LOC100287355, AC009522.1, NDUFA12, RNU6-735P, AMDHD1, PAFAH1B2P2, SPIC, LINC02401, AC025265.2, ENSG00000289557, AC007637.1, ANAPC7, OAS1,
RASAL1, TPCN1, AC078880.1, ENSG00000257683, TAOK3, ORAI1, ENSG00000257097, ZCCHC8, AC127002.2, HCAR1, ENSG00000256044, ENSG00000256028, MIR4304, ENSG00000280381, AC068790.7, ENSG00000255838, AC135388.1, ENSG00000279704, FBRSL1, RNU6-327P, SKA3, MRPL57, RPLP1P13, C1QTNF9, LOC105370122,
AL136439.1, LINC00365, LINC00427, HMGB1, AL353648.1, MAB21L1, SMAD9, RN7SKP2, LOC105370185, AL359880.1, SETDB2, ENSG00000279677, NEK3, AL159156.1, ENSG00000270856, DIS3, PIBF1, ENSG00000284809, RNY3P7, AL356413.1, SLITRK6, ENSG00000292285, DNAJC3, ENSG00000234267, RAP2A,
AL442067.3, TM9SF2, AL163534.1, MIR8073, AL442128.2, OR11G1P, EDDM3A, METTL17, LOC100129923, TRAV13-2, TRAV9-2, TRAV32, TRAV41, DAD1, ENSG00000270433, LTB4R, AL135878.1, RNU6-864P, AL158058.2, G2E3-AS1, AP4S1, RNU6-8, SPTSSA, AL133304.1, AL162464.1,
RNU6-1277P, LOC100420765, MAP4K5, LOC105370489, AL139317.3, ENSG00000289523, AL355073.1, LINC02284, CCDC198, PSMA3, RNU6-341P, ENSG00000258996, RTN1, LINC03033, LINC01303, ENSG00000258565, ENSG00000258957, AC004817.3, FCF1, AREL1, BATF, AF107885.2, ENSG00000271423, FLRT2-AS1, ENSG00000258826,
AL161662.1, ENSG00000275198, TTC7B-AS2, SNORA11B, DICER1, LOC124903372, ENSG00000259084, ENSG00000275033, ENSG00000257275, LINC02299, SNORD114-23, SNORD114-22, SNORD114-31, SNORD114-30, LOC124903422, ENSG00000259023, RPL26P4, LOC124900347, LOC124903398, ENSG00000279628, AC090983.1, CHRM5, AC013640.1, LINC02345, RASGRP1,
ENSG00000137843, EXD1, CHP1, GANC, ZNF106, GOLM2, PATL2, AC051619.8, DUT, RNA5SP394, USP50, AC026770.1, RNU6-90P, MAPK6, LEO1, ENSG00000259669, RSL24D1, NEDD4, TEX9, TCF12-DT, LIPC, AC084781.1, ENSG00000259238, AC107241.1, TPM1,
ENSG00000248415, OAZ2, ENSG00000270690, MAP2K1, ENSG00000242634, ENSG00000235420, SENP8, LOXL1-AS1, UBL7, UBL7-DT, ARID3B, CYP1A2, ULK3, ENSG00000260165, AC027243.2, TBC1D2B, SH2D7, IDH3A, FDPSP9, ENSG00000279719, ENSG00000279834, WDR73, ENSG00000259560, MRPS11, MRPL46,
DET1, ENSG00000259350, ENSG00000289200, CHD2, ENSG00000287328, LETR1, TUBAP12, ENSG00000259424, AC015660.5, GCAWKR, ENSG00000289271, OR4F13P, UQCC4, TMEM204, AL133297.1, LOC105371046, SRRM2-AS1, ENSG00000228146, DNASE1, SEPTIN12, SMIM22, ALG1, NAGPA, AC130650.2, ENSG00000280265,
TMC5, AC106782.5, SEPTIN1, ENSG00000260678, ENSG00000288983, AC135048.3, AC093520.1, AC074050.2, CLUHP3, AGGF1P4, HDIP1, ABCC11, AC027348.1, ENSG00000261092, AC007728.3, LINC02168, ENSG00000260057, LOC107984901, ENSG00000261804, AC007342.1, AC106742.1, SLC12A3, DOK4, ENSG00000260828, CFAP263,
CDH5, AC010542.5, SLC7A6, ZFP90, TMED6, ENSG00000259900, CYB5B, DDX19B, ENSG00000260537, RPS27P26, ENSG00000279412, SNORD71, ZNF821, ENSG00000279757, AC027279.1, AC009148.1, ENSG00000289067, AC099506.3, AC010551.2, LINC02181, AC138512.1, ZFPM1-AS1, ENSG00000261226, AC135782.3, ZNF778-DT,
CRK, MIR22HG, RTN4RL1-AS1, MNT, ZZEF1, CYB5D2, ENSG00000244283, ENSG00000262990, AC040977.1, ALOX12B, MIR4314, ENSG00000279152, RANGRF, AC002091.1, AC015908.2, ENSG00000289964, SNHG29, RAI1, RPS2P57, RNF112, LINC02002, LOC105371597, AC132825.3, AC132825.2, MTND1P15,
ENSG00000265453, ENSG00000266527, LYRM9, ENSG00000266202, PROCA1, NUFIP2, RPL9P30, TMIGD1, AC130324.3, EVI2B, ENSG00000264458, CCT6B, ZNF830, RFFL, TAF5LP1, LOC105371749, RPL23, ARL5C, ENSG00000278918, SMARCE1, KRT10, AC004231.3, KRT36, LINC00974, CNP,
STAT5B, ENSG00000279602, RNU6-1137P, ARL4D, DUSP3, TMEM101, AC002558.2, KPNB1, KPNB1-DT, CDK5RAP3, HOXB9, LRRC59, COX11, STXBP4, ANKFN1, MRPS23, TSPOAP1-AS1, RNU1-108P, HEATR6, H3P42, AC005901.1, MED13, ENSG00000265262, ENSG00000272164, LOC105371856,
STRADA, ENSG00000271779, ENSG00000264057, AC037487.2, AC006947.1, PRKAR1A, LINC01482, ENSG00000267653, ENSG00000289371, LINC00469, SMIM5, EVPL, LINC01987, ENSG00000289922, CARD14, SLC26A11, SGSH, CHMP6, NPLOC4, MCRIP1, CENPX, ENSG00000266575, AP005136.3, ENSG00000265907, AP002478.2,
ARHGAP28, AP005210.1, TOMM20P3, AP005899.2, NDUFV2, AP005899.1, AP005432.1, ENSG00000264644, NAPG, ENSG00000267533, AP005264.4, PSMG2, LDLRAD4, ABHD3, RBBP8-AS1, ZNF521, DSC2, ENSG00000265888, ENSG00000289833, LINC00907, AC120349.1, ENSG00000279250, ENSG00000264564, WDR7, TXNL1,
ENSG00000231544, AC105105.4, CPLX4, AC091576.1, AC105094.2, TNFRSF11A, RTTN, LOC105372180, LOC124904358, RPL26P35, MED16, RNU6-9, THOP1, ZNF555, ZNF57, TLE6, MATK, STAP2, PTPRS, RPL36, AC008763.1, PRR36, ADAMTS10, ENSG00000275787, OLFM2,
MIR4322, SLC44A2, ENSG00000289985, ENSG00000213297, AC018761.1, DAND5, ZSWIM4, ADGRE5, ADGRE2, ENSG00000225067, UCA1, CLEC4OP, CYP4F2, CHERP, ENSG00000279977, ENSG00000269095, PDE4C, AC010335.1, UBA52, ZNF826P, ZNF91, ZNF675, SLC25A1P5, ENSG00000283403, LOC100420587,
RNA5SP470, AC008507.2, RNA5SP472, IGFLR1, NPHS1, LINC00665, ZNF790, ZNF345, ENSG00000291239, ZNF829, ZNF568, ZNF540, ZNF571-AS1, PPP1R14A, YIF1B, ACTN4, SYCN, ENSG00000213926, COQ8B, CYP2A7, HNRNPUL1, LOC105372424, AP2S1, BBC3, FUZ,
GARIN5A, KLK1, ZNF614, AC022137.4, ENSG00000274892, KIR3DL1, PPP6R1, AC006116.6, ZIM2-AS1, ZNF547, TRAPPC2B, ZNF552, ACP1, LINC01875, TMEM18, TMEM18-DT, ENSG00000288786, AC010907.2, AC007463.1, AC007463.2, ENSG00000289191, ENSG00000242136, AC093904.1, TAF1B, AC092687.2,
E2F6, LOC100506474, AC130710.1, UBXN2A, SUPT7L, SLC4A1AP, CLIP4, ENSG00000230046, MRPL50P1, VIT, RMDN2, GEMIN6, MAP4K3, LINC01913, LINC01819, AC016722.1, RN7SKP119, ENSG00000235369, VN1R18P, PPP1R21, ENSG00000272663, AC008280.3, RTN4, ENSG00000290071, PNPT1,
VRK2, SANBR, TMEM17, VPS54, LINC01812, ARHGAP25, LOC100421347, TIA1, RNU2-39P, ALMS1P1, DCTN1-AS1, LINC01293, EVA1A-AS, ST6GALNAC2P1, RETSAT, CAPG, CHMP3-AS1, RPIA, RPS24P6, AC079447.1, C2orf15, AC007278.2, MIR4772, AC012360.2, AC018878.1,
GCC2-AS1, AC114776.1, AMANZI, ACTR3, ACTR3-AS1, AC110769.2, AC023347.1, ENSG00000290113, ENSG00000286873, GPR148, DARS1, ENSG00000231758, ENSG00000275372, NR4A2, PKP4-AS1, RPEP5, ENSG00000230918, GCA, ENSG00000213160, ENSG00000234350, AC007405.4, ENSG00000288958, AC104088.3, GPR155, ATF2,
ATP5MC3, LINC01116, LOC105373757, AGPS-DT, RNU7-104P, SLC40A1, ENSG00000225979, SNORD70B, RAPH1, CRYGC, ENSG00000229127, ENSG00000288732, AC108066.1, RPL37A, RPL37A-DT, AC073321.1, BCS1L, ZNF142, TTLL4, FEV, ENSG00000230621, AC114812.2, AC122134.1, AC005104.1, STK25,
ENSG00000289555, SRXN1, SDCBP2-AS1, NSFL1C, SIRPG-AS1, SIRPG, ENSG00000289955, AVP, AL353612.1, RPS11P1, PPIAP17, ENSG00000236474, ENSG00000228935, ENSG00000279164, LINC01431, GZF1, AL109954.2, ACSS1, NANP, ZNF337-AS1, BCL2L1-AS1, XPOTP1, GGT7, EDEM2, ENSG00000235214,
ENSG00000290934, TTI1, SEMG1, SYS1, PIGT, SPINT3, NCOA3, STAU1, ENSG00000231265, RN7SL672P, APCDD1L-DT, CDH26, ENSG00000228340, BX640515.1, ENSG00000236527, ENSG00000279610, TPD52L2, AC079801.1, HSPA13, RBMX2P1, AJ009632.2, ENSG00000280432, ENSG00000244676, AP000477.1, ENSG00000231236,
LINC01695, ENSG00000232855, KRTAP13-5P, ENSG00000218125, LOC124900469, OLIG2, IFNAR1, ENSG00000289238, LINC00160, ENSG00000223741, DYRK1A, ETS2, LOC101928398, RPSAP64, SNORA62, ENSG00000289445, ENSG00000288266, MX2, C2CD2, TFF1, LINC01671, LINC01679, AP001053.1, UBE2G2, ENSG00000236519,
BX322557.2, MCM3AP, YBEY, ENSG00000253460, ENSG00000228045, COMT, ENSG00000289564, ENSG00000249333, ENSG00000233720, IGLV1-36, IGLV2-8, MIR650, IGLL1, SPECC1L, ENSG00000215464, SPECC1L-ADORA2A, MIAT, HSCB, ENSG00000242156, THOC5, PES1, OSBP2, DRG1, EIF4ENIF1, AL096701.4,
RNA5SP497, ISX, PDXP-DT, LOC124905119, ATF4, SACK1F, SLC25A17, SCUBE1-AS1, ENSG00000287720, ITPR1-DT, SETD5, MTMR14, ENSG00000288969, MKRN2OS, MIR563, AC090948.3, ENSG00000226441, NEK10, RBMS3-AS2, MLH1, EPM2AIP1, AC126118.1, MRPS31P1, CTNNB1, RN7SL517P,
ZNF852, LARS2, CXCR6, KIF9, KLHL18, FBXW12, HEMK1, DCAF1, IQCF2, CACNA2D3, TASOR, ARHGEF3, APPL1, HESX1, DNAH12, ENSG00000213509, DNASE1L3, AC098479.1, SCAANT1, SAMMSON, UBE2Q2P9, LINC00877, ROBO1, AC129807.1, POU1F1,
ENSG00000244153, ST3GAL6, ENSG00000239445, AC078828.1, MIR3921, LNP1, IMPG2, ENSG00000241754, ENSG00000243635, CBLB, ENSG00000288848, FCF1P3, LINC01215, PHLDB2, ABHD10, LOC105374042, LOC105374041, RMP64, AC092468.1, ENSG00000243276, ENSG00000272967, ENSG00000240774, GOLGB1, ENSG00000288868, EAF2,
IQCB1, CSTA, TXNRD3, DNAJB8, MARK2P19, PSMC2P1, TMEM108, ENSG00000214289, RNU6-1174P, ESYT3, NMNAT3, PXYLP1, ENSG00000288585, TPT1P3, ENSG00000241695, ENSG00000279320, HPS3, ANKUB1, ENSG00000244541, ENSG00000271711, LOC101928105, MINDY4B, AC026347.1, ENSG00000289409, LINC00880,
AC080013.3, PPM1L, AC131211.1, ENSG00000241636, SI, BCHE, ENSG00000242326, SERPINI2, ECT2, NAALADL2, ENSG00000226779, AC007620.2, PEX5L, PEX5L-AS2, THPO, CHRD, ENSG00000289500, SENP2, AC068295.1, ENSG00000224563, LINC02028, LOC102724877, AC117469.1, ENSG00000214145, GP5,
XXYLT1-AS2, RN7SL434P, SMCO1, DLG1, RUBCN, ENSG00000278778, CFAP184-OT1, AC097381.3, SH3TC1, WDR1, ENSG00000289201, SOD3, CCDC149, ENSG00000251325, DTHD1, ENSG00000251438, RPL37P14, RBM47, ENSG00000289761, APBB2, KCTD8, GABRA2, ENSG00000249330, COX7B2, LOC107986277,
FRYL, CWH43, AC105384.1, SPMAP2L, HOPX, REST, LOC105377253, LINC02232, RNA5SP527, STAP1, UGT2B26P, ENSG00000249956, ENSG00000249686, ENSG00000251489, FDCSP, SMR3B, ANKRD17-DT, PPBP, ODAPH, NAAA, CXCL9, CXCL11, RPL36P8, LOC124900891, RPL36AP18,
ENSG00000233860, CXCL13, ENSG00000239793, SLC66A2P2, ENSG00000250546, MIR5705, SCPPPQ1, CCSER1, RNU6-1059P, ENSG00000249055, ENSG00000251437, LAMTOR3, MIR8066, PPP3CA, ENSG00000286124, AC018797.3, CXXC4-AS1, ARHGEF38, AIMP1, CYP2U1-AS1, ETNPPL, ENSG00000249257, COL25A1, COL25A1-DT, PLA2G12A,
LINC02945, ENSG00000243280, METTL14, METTL14-DT, FGF2, LINC01091, LINC02466, LINC02465, PABPC4L, LINC02432, SMAD1-AS1, LSM6, SLC10A7, ENSG00000251254, NR3C2, ENSG00000225176, FBXW7, MAP9, ENSG00000250398, ENSG00000287226, ENSG00000279139, FNIP2, LOC133332, ENSG00000250725, HPGD,
ENSG00000251584, MARK2P4, ENSG00000249084, TRAPPC11, RWDD4, CASP3, CENPU, MIR4455, CCDC110, ENSG00000249679, LOC105377603, TRIML2, ENSG00000248925, PDCD6, PDCD6-AHRR, LOC105374642, CFAP90, ENSG00000279264, ENSG00000248537, AC027335.1, LINC02221, DNAH5, LOC124900945, LOC100533667, RPL5P14,
AC008957.2, RN7SL37P, ENSG00000289540, C5orf34, AC114956.1, AC114954.1, ENSG00000286048, LOC124900976, AC112198.3, AC008391.1, ENSG00000235635, GPBP1, NDUFB4P2, KIF2A, AC010280.1, MCCC2, ZNF366, ENSG00000242602, POLK, ENSG00000251078, SNORA47, HMGB1P35, TBCA, AP3B1, DMGDH,
BHMT2, ZFYVE16, ENSG00000289317, AC008434.1, ENSG00000251495, ENSG00000288740, MIR3660, LINC01339, RFESD, AC009126.1, ENSG00000227836, RPS9P3, CAMK4, STARD4, ENSG00000248350, RN7SKP89, PGGT1B, AC008494.3, ENSG00000250678, LOC107986448, AC113398.2, ENSG00000279370, RAPGEF6, KIF3A, HSPA4,
AC113410.4, CATSPER3, SLC25A48, CDC23, HSPA9, AC008667.3, AC008667.4, VTRNA1-1, ENSG00000292256, PCDHAC1, AC005618.1, PCDHGC4, DIAPH1, ENSG00000228737, GNPDA1, MARCOL, ENSG00000289430, MIR584, GRPEL2, ENSG00000285736, SLC26A2, CSF1R, SMIM3, ATOX1, UBLCP1,
ENSG00000288764, AC008601.1, ENSG00000254192, LCP2, SNORA74B, ENSG00000250256, ENSG00000270839, ENSG00000248996, DDX41, MGAT4B, ZFP62, ENSG00000231228, LINC01600, LINC02521, MIR4645, ENSG00000288840, AL138831.2, ENSG00000288904, RREB1, ENSG00000230570, GFOD1, MCUR1, CD83, ENSG00000285639, ENSG00000218976,
RPL5P20, KIAA0319, AL133268.3, SCGN, ENSG00000290217, ENSG00000217408, H3C1, H4C1, H2AC4, H2AC7, H2BC7, ENSG00000282988, LINC00240, H3C11, ENSG00000273712, ZSCAN12, ENSG00000288805, CLIC1, RNF5, AGPAT1, GPSM3, ZBTB22, KIFC1, ENSG00000288879, SNRPC,
ENSG00000272374, ENSG00000237719, PPIL1, C6orf89, BTBD9, TSPO2, ENSG00000124593, CCND3, TAF8, UBR2, CNPY3, ENSG00000287825, PEX6, ENSG00000245261, MAD2L1BP, SPATS1, RNU7-65P, LOC100505985, LOC124900230, MIR133B, TRAM2-AS1, ENSG00000288014, SCAT8, KHDC1, CGAS,
CD109, ELOVL4, PGM3, NT5E, RNU4-72P, PNRC1, PNRC1-DT, UBE2J1, CASP8AP2, RNU6-117P, RPS24P12, RNU6-1144P, CD164, AL359711.2, MICAL1, RNU6-1115P, RPF2, LAMA4, MROCKI, LINC02534, AL050331.2, CALHM4, RNU6-253P, SLC35F1, ASF1A,
SERINC1, ENSG00000279114, LOC124901391, ENSG00000285691, CENPW, VIM2P, MTCL3, LAMA2, ARHGAP18, SAMD3, VNN1, ALDH8A1, LOC124901408, ENSG00000283265, LINC02539, ENSG00000237499, PERP, ENSG00000272446, TXLNB, ENSG00000287820, PHACTR2, ENSG00000223039, AMZ2P2, FNDC1-IT1, WTAP,
AL162582.1, RNU6-730P, ENSG00000216624, UNC93A, AL049612.1, AC073957.1, ENSG00000288792, TNRC18, ENSG00000290091, AIMP2, PMS2, DAGLB, C1GALT1, ENSG00000271526, CRPPA, LOC317727, SNX13, ENSG00000279048, LOC101927769, ABCB5, SP8, ENSG00000285592, AC002480.2, LINC02981, ENSG00000214869,
HOXA10-AS, TAX1BP1, TAX1BP1-AS1, AC005013.1, PLEKHA8, ZNRF2, ITPRID1, ELMO1, EPDR1, TRGJP, TARP, AC004837.3, COA1, POLR2J4, ENSG00000273432, ENSG00000290872, OGDH, AC073115.1, LINC03211, DDX43P2, AC020743.2, SNORA15, ENSG00000224365, ENSG00000291153, PMS2P4,
ENSG00000290729, FGL2, AC006043.1, CD36, SEMA3C, RNA5SP235, SEMA3E, ENSG00000233073, AC002064.2, AC002458.1, AC079760.1, MTERF1, LOC112267986, MIR591, SEM1, ZBED8L, LAMTOR4, ENSG00000288976, EPO, ACHE, RN7SL549P, CUX1, PSMC2, KMT2E, ENSG00000239569,
LOC105375440, PIK3CG, AC004492.1, ENSG00000230192, RNA5SP237, CAV1, ENSG00000234001, FEZF1, FEZF1-AS1, NDUFA5, LINC03043, ENSG00000289434, AC018635.2, IMPDH1, MKLN1-AS, PLXNA4-AS2, CHCHD3, SVOPL, NDUFB2, MRPS33, ENSG00000272619, ENSG00000290816, ENSG00000274127, ZNF775-AS1, ENSG00000284048,
ENSG00000272661, AC006017.1, ENSG00000225416, ENSG00000228806, ENSG00000274637, AC100810.3, AGPAT5, ENSG00000254091, MTMR9, AF131216.4, LINC03019, ENSG00000289145, ENSG00000254054, PCM1, CSGALNACT1-AS1, EGR3, ENSG00000254034, RPL36AP32, LOC107986935, AC131254.2, SARAF, RBPMS, RBPMS-AS1, EIF4EBP1, AC087362.1,
AC087518.1, ENSG00000254131, SPIDR, ENSG00000253688, RGS20, AC100821.2, LYPLA1, SBF1P1, XKR4-AS1, LINC03133, NSMAF, AC113143.3, C1GALT1P3, AC084082.1, ENSG00000285655, CSPP1, ENSG00000213003, LACTB2-AS1, EYA1, LOC102724858, LINC01111, ENSG00000253237, ENSG00000254027, OSGIN2, ENSG00000253525,
FSBP, VIRMA, VIRMA-DT, DPY19L4, VPS13B, VPS13B-DT, ENSG00000289653, ENSG00000253320, OXR1, AC091010.1, MED30, LINC02855, AC068228.3, LOC392266, ENSG00000253227, TYW2, NSMCE2, RN7SL329P, ENSG00000278324, ENSG00000283197, ENSG00000274064, SLURP2, TOP1MT, MIR6847, HSF1,
ZNF16, KANK1, GLIS3-AS1, PLPP6, MIR101-2, AL158147.1, PTPRD, ENSG00000214121, SAMM50P1, IFNA20P, TEK, LINC01243, MTATP6P30, MTCO3P30, RNA5SP281, TRBV25OR9-2, RN7SKP114, DCAF12, IL11RA, TLN1, MSMP, TMEM8B, OR13C6P, ENSG00000288771, RPL24P8,
LOC100420790, ABHD17B, ENSG00000278040, ENSG00000277320, TLE4, CTSL, ENSG00000234460, CDK20, ENSG00000275017, LOC124902324, PAICSP2, RNU2-46P, GAS2L1P2, TRMO, AL499604.1, CORO2A, TMEFF1, TMEM246-AS1, AL451140.1, RPL31P43, SLC31A1, TNFSF15, TNC, ENSG00000233516, OR1J4
